GO term: connexin binding
Species: Gallus gallus
Database: Gene Ontology annotations
Description: Binding to a connexin, any of a group of related proteins that assemble to form gap junctions.
Identifier: GO:0071253
Parent terms: is a protein binding
Aspect: molecular function
Evidence codes: IEA electronic annotation; IPI physical interaction

Genes annotated directly (3):
- CAV3 (caveolin 3): enables, IEA
- CNST (consortin, connexin sorting protein): enables, IEA
- SRC (SRC proto-oncogene, non-receptor tyrosine kinase): enables, IPI with UniProtKB:P08050 PMID:14699011; IPI with UniProtKB:P08050 PMID:15492000; IEA
